RXR and RAR heterodimerization with other nuclear receptor
Mus musculus, NCI-Nature Pathway Interaction Database, Enrichment Map gene sets

Note: members projected from human orthologs

Genes (25):
Abca1, Bcl2, Fam120b, Med1, Ncoa1, Ncor2, Nr1h2, Nr1h3, Nr1h4, Nr4a1, Ppara, Ppard, Pparg, Rara, Rarb, Rarg, Rxra, Rxrb, Rxrg, Srebf1, Tgfb1, Thra, Thrb, Tnf, Vdr
